Organism: Homo sapiens
Source: Harmonizome dataset PFOCR Pathway Figure Associations 2024
Set type: pathway
Association: protein-pathway associations extracted from figures in published literature
Measurement: association by literature curation

Genes (22):
TULP2 BST2 XPNPEP2 TPT1 PSMB1 ABCG2 SIK1 IFITM3 ACP5 NLGN3 GPX3 TNFSF12 IL6 CES2 SOD2 CTLA4 AP1S3 SNCB PSMB10 SAP30 ANKRD29 KIF2C

Gene list: PMC2953497__F9
Tumor Necrosis FactorA Regulates Distinct Molecular Pathways and Gene Networks in Cultured Skeletal Muscle Cells (Pathway Figure Optical Character Recognition, )
Study: PMC2953497
Link: https://pfocr.wikipathways.org/figures/PMC2953497__F9.html
